GO term: positive regulation of myoblast differentiation
Species: Xenopus laevis
Database: Gene Ontology annotations
Description: Any process that activates or increases the frequency, rate or extent of myoblast differentiation. A myoblast is a mononucleate cell type that, by fusion with other myoblasts, gives rise to the myotubes that eventually develop into skeletal muscle fibers.
Identifier: GO:0045663
Synonyms: up regulation of myoblast differentiation; up-regulation of myoblast differentiation; upregulation of myoblast differentiation
Parent terms: is a positive regulation of cell differentiation; is a regulation of myoblast differentiation
Regulates: positively regulates myoblast differentiation
Aspect: biological process
Evidence codes: IMP mutant phenotype; ISS sequence or structural similarity

Genes annotated directly (1):
- dab2.L (Dab, mitogen-responsive phosphoprotein, homolog 2 L homeolog): acts upstream of or within, IMP PMID:32607799

Genes annotated directly: acts upstream of or within, ISS (5):
- akirin1.L (akirin 1 L homeolog)
- mapk14.S (mitogen-activated protein kinase 14 S homeolog)
- akirin1.S (akirin 1 S homeolog)
- rbm24.L (RNA binding motif protein 24 L homeolog)
- rbm24.S (RNA binding motif protein 24 S homeolog)
